# BIOCARTA_MHC_PATHWAY

Organism: Rattus norvegicus
Source: MSigDB C2, Enrichment Map gene sets
Note: members projected from human orthologs

Genes (10):
- RT1-Da (RT1 class II, locus Da)
- Psmb5 (proteasome 20S subunit beta 5)
- B2m (beta-2 microglobulin)
- Tap1 (transporter 1, ATP binding cassette subfamily B member)
- Psmb8 (proteasome 20S subunit beta 8)
- Psmb6 (proteasome 20S subunit beta 6)
- Psmb9 (proteasome 20S subunit beta 9)
- RT1-Db1 (RT1 class II, locus Db1)
- Tap2 (transporter 2, ATP binding cassette subfamily B member)
- Cd74 (CD74 molecule)
